Organism: Homo sapiens
Source: Enrichr
Each entry lists genes taking part in a curated pathway.

Fatty acid elongation in mitochondria: HADHB, MECR, HADHA, PPT2, PPT1, ACAA2, ECHS1, HADH
Flap intermediate removal from the telomere lagging strand (C-strand): FEN1, RPA2, RPA3, DNA2, RPA1
Folate and pterine metabolism: FPGS, SLC46A1, MTHFD1, SHMT1, MTHFR, SLC25A32, SLC19A1, DHFR
Folate-alcohol and cancer pathway: CBS, ALDH1L1, ALDH1A1, MTHFR, CYP2E1
Formyl peptide interaction with formyl peptide receptors: APP, ANXA1, CCL23, HEBP1, FPR2, FPR1, FPR3, SAA1
G beta-gamma signaling through PI3K gamma: GNG2, RHOA, GNB1, PDPK1, AKT1, PIK3CG
G-protein signaling through tubby proteins: TUB, CHRM1, GNAQ, HTR2C, PLCB1
G2 phase pathway: CCNA2, CCNA1, E2F1, CDK2, E2F3
GDP-mannose biosynthesis: MPI, PMM2, PMM1, GMPPA, GMPPB
GRB7 events in ERBB2 signaling: ERBB2, ERBB3, NRG1, NRG2, GRB7
Gamma-secretase-mediated ErbB4 signaling pathway: ADAM17, ERBB4, NRG2, PRKCB, PSEN1, NRG3, PRKCA
Gene expression regulation in early pancreatic precursor cells: NR5A2, ONECUT3, ONECUT1, FGF10, PDX1, HNF1B, NKX6-1, PTF1A
Gene expression regulation in endocrine-committed (NEUROG3+) progenitor cells: INSM1, NKX2-2, PAX4, NEUROG3, NEUROD1
Gene expression regulation in late stage pancreatic bud precursor cells: NOTCH1, ONECUT3, ONECUT1, HES1, HNF1B, NEUROG3, RBPJ
Glucocorticoid and mineralcorticoid metabolism: CYP17A1, HSD11B2, CYP11A1, CYP11B2, CYP21A2, HSD3B1, HSD3B2, HSD11B1
Glucocorticoid biosynthesis: CYP17A1, POMC, CYP21A2, HSD3B1, CYP11B1, HSD3B2, HSD11B1
Glycogen biosynthesis: GYS2, UGP2, GBE1, GYG1, GYG2, GYS1, PGM2, PGM1
Glycoprotein hormones: LHB, CGB8, FSHB, CGA, TSHB
Glyoxylate metabolism: DAO, GRHPR, AGXT2, HAO1, AGXT
Heme degradation: UGT1A1, HMOX1, HMOX2, BLVRB, BLVRA
Highly sodium permeable acetylcholine nicotinic receptors: CHRND, CHRNB2, CHRNE, CHRNA4, CHRNA3, CHRNB4, CHRNG
Histidine catabolism: HAL, AMDHD1, HDC, UROC1, FTCD
Homologous DNA pairing and strand exchange: BRIP1, RAD51, RAD52, RPA2, RPA3, BRCA2, RPA1
Hydrolysis of lysophosphatidylcholine (LPC): PLA2G4E, PLA2G4F, PLA2G4C, PLA2G4D, PLA2G4A, PLBD1, PLA2G4B, GPCPD1
Import of palmitoyl-CoA into the mitochondrial matrix: CPT1B, PRKAA2, CPT1A, CPT2, PRKAG2, SLC25A20, PRKAB2, ACACB
Inactivation of BCL-2 by BH3-only proteins: BBC3, BCL2L11, BAD, BCL2L1, BCL2, PMAIP1, BID
Influenza factor interactions with host: TGFB1, XK, CPSF4, EIF2AK2, PABPN1, SLC25A6
Insulin receptor substrate (IRS) activation: DOK1, INSR, IRS1, IRS2, INS
Insulin secretion regulation by fatty acids bound to GPR40 (FFAR1): GNA14, GNA15, FFAR1, GNA11, GNAQ, PLCB2, PLCB3, PLCB1
Integration of provirus: PPIA, XRCC5, XRCC6, XRCC4, PSIP1, BANF1, LIG4, HMGA1
Integrin alpha-2b beta-3 signaling: PTPN1, APBB1IP, SRC, SHC1, CSK, TLN1, PTK2
Interleukin-1 processing: IL1A, IL1B, RELA, CASP1, IL18, NFKB1, NFKB2
Interleukin-1-beta (IL-1b) processing pathway: STS, IL1B, P2RX7, ATP8A2, NLRP3, CASP1
Internal ribosome entry pathway: EIF3A, EIF4A2, EIF4A1, EIF4G1, EIF4E, EIF4G3, EIF4G2
Ion channel and phorbal esters signaling pathway: P2RY2, PTK2B, PLCG1, PRKCB, PRKCA
Ketone body metabolism: HMGCL, HMGCS2, OXCT1, BDH1, ACAT1
Kit receptor transcriptional targets: DELEC1, KIT, SLC2A1, BNIP3, VEGFA
Klotho-mediated ligand binding: KL, KLB, FGF19, FGFR1, FGFR4, FGF23
Leukotriene receptors: GPR17, LTB4R, CYSLTR2, CYSLTR1, LTB4R2
Low-density lipoprotein (LDL) pathway during atherogenesis: IL6, CSF1, LPL, ACAT1, CCL2, LDLR

Collection: BioPlanet 2019
